Organism: Homo sapiens
Source: Harmonizome dataset Pathway Commons Protein-Protein Interactions
Set type: interacting protein
Association: protein-protein associations from low-throughput or high-throughput protein-protein interaction data
Measurement: association by data aggregation

Genes (14):
COX4I1, COX5A, COX5B, COX6B1, COX6C, COX7B, COX7C, COXFA4, HNF4A, PNKD, SCO1, SLC25A13, TCF3, UBC

Gene list: COX7A2
cytochrome c oxidase subunit VIIa polypeptide 2 (liver). Cytochrome c oxidase, the terminal component of the mitochondrial respiratory chain, catalyzes the electron transfer from reduced cytochrome c to oxygen. This component is a heteromeric complex consisting of three catalytic subunits encoded by mitochondrial genes, and multiple structural subunits encoded by nuclear genes. The mitochondrially-encoded subunits function in electron transfer, while the nuclear-encoded subunits may function in the regulation and assembly of the complex. This nuclear gene encodes polypeptide 2 (liver isoform) of subunit VIIa, with this polypeptide being present in both muscle and non-muscle tissues. In addition to polypeptide 2, subunit VIIa includes polypeptide 1 (muscle isoform), which is present only in muscle tissues, and a related protein, which is present in all tissues. Alternative splicing results in multiple transcript variants. Related pseudogenes have been identified on chromosomes 4 and 14. [provided by RefSeq, Oct 2009] (NCBI Entrez Gene Database, 1347)
Link: http://www.ncbi.nlm.nih.gov/gene/1347
